Cell type: Pancreatic progenitor cell, Embryonic stem cell
Species: Homo sapiens
Database: CellMarker 2.0
Papers: The expression of the class 1 glucose transporter isoforms in human embryonic stem cells, and the potential use of GLUT2 as a marker for pancreatic progenitor enrichment. Stem cells and development 2012 (PMID 22221271)
Tissue: Embryonic stem cell
Condition: normal

Marker genes (1):
- SLC2A2 (solute carrier family 2 member 2): reported as GLUT2; experiment (PMID 22221271)
